Organism: Rattus norvegicus
Source: Rat Genome Database disease ontology annotations
Evidence codes: ISO sequence orthology

Genes annotated directly (1):
- Igkc (Immunoglobulin kappa constant region): ISO from OMIM

Disease: IMMUNOGLOBULIN KAPPA LIGHT CHAIN DEFICIENCY
Identifier: DOID:9007079
Synonyms: IGKCD; KAPPA CHAIN DEFICIENCY
Parent terms: is a primary immunodeficiency disease
